KNS42
Homo sapiens, Harmonizome dataset CCLE Cell Line Gene CNV Profiles

Set type: cell line
Association: gene-cell line associations by copy number variation of gene across cell lines
Measurement: copy number variation by microarray

High copy number (789):
MED12L, DRG1, EIF4ENIF1, PISD, DEPDC5, PRR14L, SFI1, PIK3IP1, PATZ1, NIPSNAP1, THOC5, MIR4764, LARGE-AS1, RFPL1, RFPL1S, RHBDD3, MIR3200, ZNRF3-AS1, EMID1, LOC100128239, THYN1, ACAD8, JAM3, C22orf31, RFPL3S,
RFPL3, RTCB, LOC339666, NCAPD3, B3GAT1, BPIFC, B3GAT1-DT, KREMEN1, FBXO7, ZNRF3, XBP1, UQCR10, CABP7, NF2, IGSF9B, MIR4697, VPS26B, SMTN, MIR3928, SELENOM, INPP5J, RNF185, PLA2G3, TUG1, SPATA19,
CCDC117, MORC2-AS1, MORC2, HSCB, GLB1L3, MTMR3, DPP10, TIMP3, SNORD125, MIR3653, AP1B1, RASL10A, GAS2L1, SLC35E4, SDC4P, SEC14L4, TCN2, SEC14L3, PES1, SEC14L6, DUSP18, GAL3ST1, SEC14L2, RNF215, MTFP1,
EWSR1, ZMAT5, ASCC2, KIAA1656, CCDC157, OSM, CASTOR1, TBC1D10A, HORMAD2, LIF, CHEK2, IFNA10, LIMK2, PHGDH, SSX6P, SF3A1, SYN3, LOC100132352, OSBP2, ZNF354B, TYW1, SNRPD3, LRRC75B, GGT1, PGM5P2,
LOC440896, ZNG1F, FOXD4L6, POM121L10P, BCRP3, GUCD1, ANKRD20A4P, GLIDR, GGT5, POM121L9P, TTC28, OPCML, MIR548AE2, GLB1L2, SUSD2, UPB1, ADORA2A, ADORA2A-AS1, MIR204, NCOA7, MIF, MIF-AS1, SPECC1L, SMC5-DT, CFAP95-DT,
CABIN1, CFAP95, PTAR1, CEMIP2, C9orf57, GDA, PVALEF, FCGR2B, MAMDC2-AS1, FAM74A3, SPATA31A3, KLF9, RASEF, SMC5, ABHD17B, ZFAND5, SLC2A11, VPREB3, C22orf15, CHCHD10, ZNF70, DERL3, C9orf85, MAMDC2, RFK,
RPSAP9, MMP11, SMARCB1, TLE4, TAF1B, PDIA6, TMC1, ATP6V1C2, NOL10, TRPM3, GBE1, MIR4261, FOXB2, UBQLN1, MIR548AU, IDNK, NMRK1, RGL4, KCNF1, TLE1, OSTF1, PSAT1, ALDH1A1, SNORA80B, ODC1,
CARNMT1, C9orf40, CIMIP5, FLJ33534, SLC66A3, LMBRD1, KLF11, CYS1, RORB, PCA3, VPS13A-AS1, ISCA1, TUT7, C9orf153, PRUNE2, VPS13A, GCNT1, POM121L1P, GGTLC2, CES5AP1, ZDHHC8BP, NT5C1B, RDH14, NT5C1B-RDH14, GUSBP11,
MIR4429, GNA14, IGLL1, PRAME, SPATA31D3, SPATA31D1, SPATA31D4, SPATA31D5P, MSGN1, KCNS3, RRM2, TRPM6, GRHL1, ZNF280A, ZNF280B, SLC9A9, COL9A1, HBS1L, LOC648691, MAGEL2, CPSF3, IAH1, ITGB1BP1, FGF7P3, RMI1,
HNRNPK, MIR7-1, QNG1, AGTPBP1, GKAP1, LOC100506274, GRASLND, CMPK2, RSAD2, RNF144A, OSR1, MIR4757, FRMD3, COL19A1, LOC645949, GEN1, RAD51AP2, SMC6, VSNL1, HPCAL1, SPACA5B, SPACA5, NDN, GOLM1, YWHAQ,
TGFBR1, COL12A1, ALG2, SEC61B, LOC440173, LOC100506834, GAS1, LOC494127, LINC02872, FBXW4P1, COL15A1, TMEM252, SLC28A3, PRKACG, TLR4, FXN, CTSL3P, ADAM17, CTSL, PABIR1, FAM135A, CEP78, PPP3R2, RNF20, ANP32B,
SNORA70C, LINC00299, E2F6, NAA35, FLJ20518, LOC389765, PCSK5, LINC00954, TTC32, DAPK1, ANXA1, GALNT12, TMEM38B, MIR650, ID2, WHRN, ATP6V1G1, TRIM32, LARGE1, BCR, LINC00487, ANKS6, MIR4508, MKRN3, RIMS1,
LOC392364, SPATA31E1, CTSLP8, LOC400940, SILC1, SDHAF4, TDRD7, TMOD1, NTSR2, GREB1, PGAP4, MIR4262, KCNQ5-AS1, LOC286359, COX7A2, LOC100506804, CDC50A, NUTM2G, GRIN3A, TRMO, HEMGN, NCBP1, XPA, TRIM14, NANS,
FOXE1, ZNF462, TMEM268, APOB, NEFH, ALDOB, BAAT, ZNF189, MRPL50, C9orf152, RAB36, CYFIP1, TMEFF1, CAVIN4, PALM2AKAP2, SMC2, BANCR, S1PR3, PGM5-AS1, VPREB1, TAL2, FKTN, SPIN1, LAPTM4A, LINC01501,
NTRK2, DIRAS2, ZFP37, AMBP, KIF12, NXNL2, MIR4289, LOC286238, EEF1A1, SLC17A5, ZNF618, MSANTD3, AKNA, SLC31A2, FKBP15, KLHL29, OGFRL1, MIR4290, LOC286370, SLC71A3P, MIR455, TUBGCP5, CD109, MIR3153, SECISBP2,
CKS2, SPATA31C2, DDX43, OOEP, KHDC3L, CDK20, SHC3, CTSV, SOX11, GAS2L1P2, DRICH1, TSTD2, CCDC180, LINC01249, MIR3125, ZNF510, TNFSF8, STX17, LINC00475, LOC100128076, IARS1, ERP44, GDF7, LDAH, MSANTD3-TMEFF1,
LINC00570, LOC100505478, RAD23B, ALAD, POLE3, HDHD3, SPTLC1, KLF4, SNORA84, MIR3651, ROCK2, TXNDC8, BSPRY, RGS3, C9orf43, ABITRAM, MIR32, STX17-AS1, CTNNAL1, PRPF4, RNF183, ASTN2-AS1, PLPPR1, UNQ6494, TEX10,
WDR31, SEMA4D, OR13C8, LINC00474, OR13C4, TBC1D2, OR13F1, OR13C3, ENTREP1, PTPN3, RHOB, NFIL3, MYO6, CORO2A, KHDC1L, LRATD1, BMS1P20, ORM2, TNC, MIR3910-2, MIR3910-1, LOC441454, ATAD2B, OR13D1, KIDINS220,
SENP6, LOC100129316, LOC286367, NIPSNAP3B, OR13C9, NIPSNAP3A, LOC283683, NOL8, SF3B6, FKBP1B, TP53I3, MFSD2B, WDCP, KIF27, AUH, UBXN2A, ACTL7A, ACTL7B, MIR30C2, GADD45G, CDC26, SMAP1, ELP1, MIR30A, SLC31A1,
OMD, LINC00472, FAM228A, MIR4282, DPPA5, KHDC1, SLC46A2, CGAS, TNFSF15, COL27A1, LPIN1, LOC100499484, SUGT1P4-STRA6LP-CCDC180, HABP4, FILIP1, ASAP2, LOC100506474, TRIB2, PDPR, DELEC1, PFN4, CYLC2, FAM228B, MTO1, PGM5,
TXN, NIPA2, FSD1L, ZNF658, TMEM245, FRRS1L, ZNF782, LOC100132781, ITSN2, EPB41L4B, MIR4670, LOC441455, PRXL2C, NIPA1, B3GAT2, GABBR2, TOP3B, CDC14B, ZNF367, CEPT1, DRAM2, PWRN2, FAM225A, FAM74A1, FAM225B,
LPAR1, LOC158434, SLC35D2, HSD17B3, HS1BP3, C1orf162, WDR77, HSDL2, LINC01304, MUSK, PAPPA, LOC100128361, BICD2, ANKRD19P, INIP, IPPK, ELAVL2, LINC01160, MBOAT2, IMPG1, WHAMMP3, SNX30, DDX20, INKA2-AS1, INKA2,
ASPN, KIAA1958, LINC01115, MIR876, ROR2, CHI3L2, LMTK1, DENND2D, LRIF1, CD53, PLAA, SVEP1, LINC00092, LOC158435, OR2K2, TEK, OGN, LOC100506422, ALKAL2, ACP1, ZNF484, TMEM18, FGD3, WNK2, OVGP1,
KCNQ5, ATP5PB, LRRC19, NINJ1, SUSD3, CARD19, INVS, PPM1F, NR4A3, PXDN, RAP1A, GNG10, ABCA1, CIMAP3, PGBP, SDC1, DNAJC25, DNAJC25-GNG10, CYRIA, MIR2278, LRRC37A5P, FBP1, FBP2, LOC100507346, SH3YL1,
FAM110C, MIR4291, LRIG2, SUSD1, AKR7A2P1, MIR873, ERCC6L2-AS1, EQTN, REXO6P, ZNF483, MATN3, SPATA31A1, DOCK10, FAM120AOS, ALLC, FAM120A2P, IFT74, GOLGA8DP, GOLGA8S, PIP5K1B, RSPH14, GNAZ, MYT1L-AS1, TPO, MIR4668,
PUM2, TAFA3, MOV10, RHOC, PPM1J, CAPZA1, ST7L, ECM2, C9orf72, IFNK, TUSC1, RNASEH1-DT, RPS7, COLEC11, LOC643441, NUTM2F, ZNF169, FAM120A, SLC16A1, BARX1, SHOC1, ERCC6L2, PTGR1, ECPAS, PTPDC1,
TBX18, FAM86B2, UGCG, CEP162, RIPPLY2, MRAP2, MIR4256, WNT2B, GOLGA6L1, MYT1L, OR13C5, RUMY4, ANKRD20A12P, PPIAL4G, RNASEH1, ADI1, TRAPPC12, PTBP3, MIRLET7D, MIRLET7F1, MIRLET7A1, LINC02603, YPEL1, PRSS35, CYB5R4,
SDF2L1, CCDC116, PPIL2, YDJC, MIR301B, MIR130B, ZNF883, HIC2, MAPK1, KCNA3, CAAP1, MOB3B, MIR23B, MIR27B, MIR24-1, MIR3074, FGF7P6, LOC100132077, KCND3, PHF2, RWDD2A, PGM3, SNAP91, HTR1B, GNAQ,
OR13C2, PABPC1P2, FANCC, UBE3D, DOP1A, SLC71A2, TENT5A, ME1, CLEC18B, CYMP, KCNA2, KCNA10, DDT, LINC01242, AQP7P1, UBE2L3, NBAS, DDTL, CWF19L2, TIMM8A, DRP2, CENPI, TAF7L, PTGER4P2-CDK2AP2P2, FAM27B,
DDX1, ADORA3, HMGN3-AS1, IRAK1BP1, IBTK, ACVR2A, ORC4, LINGO2, TMEM191C, TSTD3P, LOC642236, CHIAP2, ELOVL4, TTK, GLA, HNRNPH2, SH3BGRL2, GPR63, NDUFAF4, WDR35, MCHR2-AS1, PHIP, HMGN3, FHL5, UFL1,
CENPP, TPBG, COQ3, USP45, PNISR, FAM74A4, CSTF2, ACO1, CCNC, NOX1, TNMD, SYTL4, SRPX2, FAXC, RPL36A, RPL36A-HNRNPH2, BTK, ARMCX4, MCHR2, ANKRD20A1, TSG1, NEDD1, LCA5, PRDM13, MMS22L,
LINC01621, KLHL32, SNTG2, ASTN2, EPHA7, EIPR1, MIR148A, SLC44A1, SNX10, CBX3, KIAA0087, LOC441204, TSPAN6, HNRNPA2B1

Low copy number (789):
KLHL17, HES5, PRDM16-DT, GDF6, PLEKHN1, ACTRT2, UNC5B, PERM1, EPHA5-AS1, MIR4251, NOC2L, MMEL1, CAMK4, SAMD11, TTC34, PRXL2B, SLC36A3, PLCH2, SPOCK2, LOC100130417, BRWD1, PSMG1, SLAIN2, CCDC85C, CCNK,
PPAT, PAICS, AASDH, CRACD, ARL9, NOA1, POLR2B, CEP135, SPINK2, HES4, TNFRSF18, CPTP, TAS1R3, MIR429, MIR200B, MIR200A, DVL1, ISG15, INTS11, PUSL1, MXRA8, SCNN1D, SSU72, ATAD3A, TTLL10,
TMEM240, FNDC10, MIB2, C1QTNF12, B3GALT6, ACAP3, CALML6, TMEM52, GABRD, LINC01342, SKI, FAAP20, RER1, PEX10, SLC29A3, EIF4EBP2, NODAL, UNC5B-AS1, PRF1, PCBD1, SGPL1, LOC284661, LINC00115, MIR551A, MICU1,
ST18, DDIT4, DNAJB12, FAM41C, WRAP73, TPRG1L, LINC01128, LOC115110, TNFRSF14, SNTB2, SPMAP2L, REST, EXOC1, HOPX, LOC148413, MRPL20, CCNL2, AURKAIP1, ANKRD65, TMEM278, VWA1, UBE2J2, SDF4, TNFRSF4, GNB1,
PANK4, HEMK2, VSIR, TBATA, PALD1, NRG1, ANAPC16, CCDC27, LRRC47, DFFB, MIDEAS, LINC01346, C1orf174, GFOD3P, SMIM1, LINC01134, RASGEF1C, ATAD3C, ATAD3B, NADK, DCLK2, CHST3, LOC100129345, VIRMA, LOC100129534,
C10orf105, NUBPL, MEGF6, ARHGEF16, ASCC1, LOC644145, EPHA5, PRR16, SFRP1, CEP104, PSAP, MORN1, IGFBP7, MAP3K4, PSG9, MYC, LRRC20, IGFBP7-AS1, MUC4, RNF223, AGRN, SLC35E2B, MMP23B, TEC, LCE2D,
LCE3A, PNKD, GPBAR1, AAMP, SRP72, FAM86B3P, CFAP74, PRAMEF10, PRAMEF4, TP73, KPRP, LCE2A, LCE1F, LCE4A, CTDSPL, MMP23A, C1orf159, LINC01270, OR4C11, EPSTI1, ARPC2, PRAG1, LCE5A, CRCT1, LOC100134317,
TRPS1, LCE1B, LCE1A, IVL, SMCP, LCE6A, SPRR2B, SPRR2A, SPRR1B, SPRR1A, SPRR2D, SPRR2E, SPRR4, SPRR3, ITGAE, PRKCZ, LCE2B, LAMC3, LINC00665, LCE1C, ANK1, IL21R, HEATR4, LCE2C, MIR1207,
AK3, NRBP2, PUF60, MIR2861, CDK9, MIR3960, FPGS, CFAP157, MIR3911, PTRH1, STXBP1, TTC16, TOR2A, SH2D3C, CCDC166, LINC02878, SACK1H, MIR4664, ZNF707, MAPK15, MIR4663, SACK1A-AS1, SACK1A, TBC1D31, LOC100132831,
TDRP, USP9X, MIR937, SCRIB, BICD1, MAF1, CYC1, SHARPIN, WDR97, GPAA1, HNRNPCL2, POU5F1B, CASC8, MIR661, KPLCE, RPL12, SNORA65, ZNF79, EPPK1, FBXO32, ENG, ZHX1, C8orf76, ZHX1-C8orf76, LCE3D,
LCE3E, DERL1, HAS2-AS1, HAS2, DNM1P41, GOLGA6L5P, PCAT1, ZNF696, MAFA, ZFP41, GLI4, IQANK1, NTAQ1, EXOSC4, GRINA, PARP10, SPATC1, OPLAH, HGH1, LRATD2, DSCC1, MROH1, MIR1206, THEM6, LYPD2,
SLURP1, MIR1205, CYP11B1, LY6E, CYP11B2, LY6S-AS1, LY6E-DT, SCX, HSF1, BOP1, DGAT1, LY6H, CATSPERQ, SLC52A2, SCRT1, FBXL6, MIR939, MIR1234, MIR1208, SLC2A8, TSPY8, TTTY20, TSPY1, NIBAN2, LRSAM1,
MTBP, CPSF1, PLEC, TOP1MT, GSDMD, NAPRT, MROH6, RAD21-AS1, UTP23, MIR3610, ATAD2, GARNL3, FAM197Y2, FAM197Y5, CDK11A, CDK11B, ZNF34, SLC35E2A, ZNF251, COL14A1, RAD21, PPP1R16A, ARC, LRRC14, RECQL4,
SLC33A2, LRRC24, C8orf82, GPT, GML, PSCA, LOC100288181, LY6K, RIGI, FOXH1, KIFC2, ADCK5, LINC00977, TAF2, MGMT, PSG4, MIR1204, SLC39A4, FAM91A1, ADGRB1, FBXO25, MRPL13, RHPN1, RHPN1-AS1, CDH23,
AARD, VPS28, TIGD5, ZNF517, RPL8, DEPTOR, LINC00861, ZNF572, LINC00964, SQLE, TRIB1, CCN3, ASAP1-IT1, OC90, LOC284344, KLHL38, UGT2B28, TMEM65, TATDN1, NDUFB9, RNF139, EIF3H, TTTY22, EEF1D, PYCR3,
MED30, WASHC5, GPR20, COLEC10, ENPP2, LINC01300, ASAP1-IT2, SAMD12-AS1, TMEM71, HPYR1, ZHX2, C8orf33, ZNF16, CNTN6, TYW2, ANXA13, TONSL, GSDMC, ZFAT-AS1, DENND3, ARHGAP39, MIR5194, MAL2, FRMD4A, LOC401134,
TMED10P1, ZNF252P-AS1, ZNF252P, MIR30B, MIR30D, LINC00051, SLC30A8, RPL6, TRHR, TMEM74, ENY2, EBAG9, NUDCD1, TSPY4, TSPY3, NSMCE2, SLC45A4, TNFRSF11B, JRK, ABCC4, OAS1, HHLA1, ZNF7, ZNF250, KCNK9,
CFAP73, SLC8B1, RITA1, DDX54, DRC10, TPCN1, ABRA, SNTB1, LHX5, FER1L6-AS1, SDSL, SDS, ATP6V1C1, MIR4471, PABPC1, ZC3H3, KLF10, LINC00536, ZFTRAF1, MIR548A3, AZIN1, RRM2B, MIR5680, UBR5, ERP29,
NAA25, TMEM116, TRAFD1, NALCN-AS1, SNX31, LOC100500773, PKHD1L1, CFAP418, PLEKHF2, PTP4A3, NDRG1, ZNF706, SLEAR, NACA4P, POP1, DNAAF11, DTX1, OAS3, RPH3A, OAS2, COMMD5, RASAL1, LOC286094, PLBD2, PRDM16,
KCNV1, DCSTAMP, PHETA1, KHDRBS3, FBXO43, POLR2K, COX6C, ANKRD46, YWHAZ, SNTG1, ADAM1A, EMC2, CHRAC1, NDUFAF6, TP53INP1, INTS8, CCNE2, ERICH5, USP30-AS1, MIR3151, SNORA72, RPL30, RIDA, DCAF13, BAALC-AS2,
HECTD4, LRP12, SH2B3, CUX2, ADAMTS14, MTDH, MIR4472-1, RNF19A, SPAG1, ALKBH2, ODF1, MAPKAPK5-AS1, ALDH2, SYBU, LOC100288748, ESRP1, DPY19L4, LINC01298, MIR3150A, MIR3150B, USP30, CCN4, CYRIB, BAALC-AS1, KCNS2,
SLC25A32, PTPN11, ISL2, MTERF3, MYL2, VHRT, ANGPT1, TSPYL5, LAPTM4B, FOXN4, UNG, KCTD10, MAPKAPK5, ZFAT, ERICH1, DAO, SVOP, PIP4P2, BAALC, CTHRC1, NIPAL2, MIR4661, MIR2053, UQCRB, RGS22,
ZNF623, PHF20L1, PPP1CC, ELOC, TMEM70, MIR599, MIR875, MMAB, UBE3B, EIF3E, ACAD10, GIT2, HVCN1, TCTN1, OSR2, ISCU, SART3, FICD, CORO1C, SELPLG, TMEM119, LRRC69, NECAB1, SLC26A7, OTUD6B,
SLA, STK38, STAU2-AS1, MATN2, CALB1, RPL7, LOC100130301, RDH10, FLJ39080, MIR2052, ANAPC7, RAD9B, ARPC3, ATP2A2, FAM216A, VPS29, GPN3, RIPK2, RBM12B, RBM12B-AS1, TMEM67, PAH, LINC00485, FSBP, IFT81,
ANKRD13A, C12orf76, CCDC63, SPHKAP, AGO2, DAZ1, UBE2W, LY96, ASCL1, PRAMEF11, MVK, RSPO2, APPL2, NOPCHAP1, BRAP, MIR4497, TMEM263, CRY1, FAM222A-AS1, RIC8B, FAM222A, SKINT1L, TCHP, PPTC7, C12orf75,
SSH1, MROH5, TMEM64, C8orf88, NDE1, FZD6, DECR1, NBN, MIR5681A, MIR5681B, GEM, CIBAR1, PDP1, MIR378D2, DRAM1, PTDSS1, ZBTB10, HCFC2, TCP11L2, GPIHBP1, MTERF2, TRPV4, LOC100505978, HEY1, GLTP,
KNCN, MKNK1-AS1, IRGM, GDAP1, TERF1, CCDC17, NASP, OSGIN2, ASAP1, MYH11, PI15, CPNE3, RMDN1, ATP6V0D2, DPYS, DCAF4L2, LINC02906, SDC2, WASHC3, IGF1, MIR548AO, E2F5, RBIS, RPS15AP10, C12orf42,
MIR3652, TDG, HSP90B1, UQCC6, NFYB, GLT8D2, NT5DC3, KLHL27, GPBP1L1, TMEM69, EXT1, WASHC4, CKAP4, STMN2, ATPAF1, MOB3C, TEX38, EFCAB14-AS1, MKNK1, MIR5708, MIR3922, FABP5, PMP2, FABP4, FABP9,
FABP12, GPX3, ZNF300, ZNF300P1, ST3GAL1, HNF4G, FLJ46284, PSKH2, EFR3A, WWP1, TRIQK, CA1, CA3, CA2, PMCH, NUP37, POMGNT1, LURAP1, LRRC41, TSPAN1, UQCRH, FAAH, NSUN4, CPQ, CA13,
CLIP1-AS1, CLIP1, ASCL4, PRDM4, PWP1, WSCD2, LOC728739, SNHG6, SNORD87, DMBX1, SLC41A2, NUAK1, ALDH1L2, RFX4, LOC100287944, SLC5A9, AOPEP, MRPS28, IMPA1, ZFAND1, SLC10A5, TNIP1, NPY4R, PTK2, SBSPON,
RAD54B, CCDC69, GM2A, ZFHX4-AS1, CMKLR1, COPS5, FER1L6, CDH17, CIBAR1-DT, LRRCC1, RAD54L, VCPIP1, C8orf44, CYP4A11, TAL1, PDZK1IP1, CYP4Z2P, ZNF704, CYP4B1, CYP4Z1, CPNE4, ZCCHC8, IL7, TCF24, PPP1R42,
ZC2HC1A, PKIA, OR4S2, OR4C6, TPD52, CMPK1, FOXD2-AS1, FOXD2, FOXE3, OR4P4, SNX16, CHMP4C, CSPP1, PEX2
